Organism: Drosophila melanogaster
Source: TFLink, small- and large-scale evidence

Targets (982):
Yeti, Spn, Appl, Tsp96F, vlc, emb, vers, CG6928, cana, E(bx), CG13876-RA, Syx1A, goe, CG9988, CG14411, RpS14b, Rcd-1, Tim23, Lrch, CG12159, CG15120-RA, CG3594, tok, CG13560-RA, CG14929-RA,
14-3-3epsilon, CG43954, cib, RpL7, CG1677, MESR4-RB, MTF-1, ey, RhoGAP93B, jumu, ABCD, CG14903, Jasper, Ubqn, EndoGI, uex, betaCOP, ATPsynbeta, CG15160, CG33977-RA, RpS23, CG11076, Ziz, CG32473-RC, Sumo,
CG40451-RA, CG32626-RD, Pop2, TH1, Dronc, Rho1, CG31381, SREBP, Ero1L, CSN3, Tpt, RpS14a, CG17370-RC, Nsun5, mthl1, Jupiter, Fis1, CG17337-RA, hoip, Actbeta, Sec61beta, Vti1b, Su(var)2-HP2, aurA, CCT2,
aux, WASp, Tailor, jvl, NANS, RpL35, Maf1, CG8132, eIF4E1, CG6583, Cpsf160, sktl, CG1809, wmd, Kdm3, mtgo, CG9281, TTLL4B, CG12054, CG8155, alpha-Man-Ib, P58IPK, Spn88Eb, grn, lgs,
Socs16D, aqz, CG9609, Surf6, CG8814, px, CG14710, RtcB, Pfrx-RA, Ankle2, bug, CG33932, Dpit47, Sema1b, CG34015, CG32473-RB, TER94, Cnot4, CG3548, hang, Alg3, RpL19, ras, CG16888, pll,
Apc, sesB, Rpn10, hrg, Hmu, CG10260-RB, CG6428, CG12567, hpo, CG7728, HP5-RB, Not1-RE, Hers, CG12567-RC, CG17681, ND-49, mIF2, ecd, CG10026, CG10602, mRpL35, milt, IntS3, Mov10, Usp7,
PlexA, lap, Daxx, cyst, CG17883, vtd-RA, vig2, wap, GC1, apolpp, Cadps, retm, CSN6, Pop4, CG33062, px-RC, CG3744, HSPC300, trx, His2Av, Lk6, Nt5c, Srg3, c12.1, Dp1,
Pi4KIIIalpha, Cbl, SRPK-RB, RpL21, kuk-RB, chic, eIF4B, hyx, Usp16-45, alphaTub84B, Frl, CG5056, CG30122-RB, wcy, ckn, mri, CG3163, CSN7, CG7744, Ire1, fs(1)h, RpL41, CkIIbeta, l(1)G0320, CG18259,
eEF1alpha1, Spf45, CG1703, Ubc6, mnb, Lasp, CG4949, 1, THADA, RhoGAP68F, PRAS40, TfIIEalpha, CG10395, Ip259, Asx, CG14408, MFS17, ec, noi, Pi3K92E, CG9344, CG4293, MED10, CG8950, mts,
vig, spoon, Cyt-b5, RpS17, Caf1-180, CG10874-RB, HPS4, CG1943, mkg-p, Rheb, c12.2, CG14200-RA, Mbs, Rpt4, stau, tlk-RC, CG2931, unk, CG11360, Dap160, CG41128, Diap1, Pp1-87B, cg-RF, CG14963,
rgr-RA, RpS3, CG4972, BTBD9, PhKgamma, ATPsynC, RFeSP, PyK, cmet, Hsp68, RpL10, Rap1, CG46311, Galphaq, Rca1, pbl, Ptp69D, CG3776, Prosalpha6, nmo, Eph-RC, CG10874, CG6420, ball, G9a,
Zyx, Or9a, RpL30, pod1, Dyrk3, Set2, put, RhoGAP92B, Hr39, RhoGAPp190, Mcm6, Su(H), CG17078, Nrg, Rtnl1-RD, Ptp10D, Lint-1, Rack1, gw, CG32473, CG6805, UQCR-11, Dhdds, Dbp80, koko-RF,
RpL11, Nelf-E, gukh, UbcE2H, Crk, Pka-C1, Lnpk, fuz, CG2852, Chchd2, RpLP0, CG32705, spg, Spec2, Gbeta13F, Ilk, CG1607, Remo, CG2310, Fib, CG31998-RA, Rpt4-RA, CG7326, Rnp4F, mRpL13,
RpL29, mRpS26, Sec61alpha, RpL22, Vrp1, CG15747, CG13698, Pdhb, Sec61gamma, yem, NaPi-III, MCU, kibra, Ugt316A1, CG42389-RG, RhoGAP19D, Tim17b, Tsp42Ed, osa, eEF5, Scgbeta, CG14252, NiPp1, tamo, CaMKI,
Sgf29, CG10177, CG3104, CG6788, CG15465, Prosalpha3, nuf-RB, levy, CG12772-RA, bic, CG15335-RB, Sfxn2, p24-1, CG11138-RC, Uba5, Dlic, pzg, Dora, CG3253, CycB, ana3, CG30122, CG32016-RC, put-RA, COX5B,
mRpS30, CG13339-RA, RpS20, CG11089, mud, CG17734-RB, Hcf, CG7156, l(3)psg2, Caf1-180-RB, Rrp5, PIP4K, CG13667-RB, RpL28, rno, CG17271, solo, CG6040, Men-b, snRNP-U1-C, SkpA, Gyc76C, brv3, HP5, BCL7-like,
RpS27A, Mms19, Rpn1, CG41623-RA, RpS29, Dis3, RpL38, Tlk, TfIIA-L, EloB, mldr, katanin-60-RA, CG15528, p47, ClpP, CG31123, Rab18, Wdr62, Boot, tzn, Gga, SNRPG, mRpL33, Droj2, CG31516,
Asator, fl(2)d, Strip, IFT52, S, abs, grp, CG4970, Khc-73, CG11398, CG12713, RNASEK, Gen, Rpn6, RpLP2, RpL13A, Ran, MED21, CG13762-RB, Neb-cGP, CG9577, cic, inc, ND-SGDH, eIF3c,
Mpcp2, CG12698, bbc, drongo, nudC, Mcm7, mRpL47, CG17734, CG17454-RA, Srp14-RB, Atg8a, Zip99C, Cul2, mei-41, CG45086, MFS10, CG43229, beta-PheRS, Rok, RpS5a, l(2)not2, CG3698, frj, dx, Trf4-1,
CG17574, CG11964, ire-1-RC, Arf4, CG11872-RA, msk, Vha55, CG1416, Irc, CG16903, eff, CG9902, CLIP-190, CG4239, Wdr33, CG40191, eIF4G2, shi, Mgtor, CG5214, Adf1, EMC6, CG15739, zpg, RpL23,
CG15601, CG31626, par-6, CG13917, Sf3a1, RpL37-1, Ref1, rdgBbeta, polo, Dlg5, Vha68-2, eIF4G1, Naxe, CG1812, Prx2, toy, CG12112, RpL3, CG4360, nuf, CG3038, Ephrin, CG3918, CG14235-RA, Cks30A,
Ufl1, CG2247, CG14408-RC, psq, CG11362, dome, CG11844-RB, C3G, Ogdh, Sap30, betaTub56D, Adar, myo, CG2116, Top2, CG13876, eIF4H1, CG11444, bigmax, RpS15Aa, unc-5, baf, Srrm1, RhoU, Pak,
Hsc70-4, Cals, Atpalpha, Ssadh, RpS3A, CG10011, rtv, CG32782-RC, COX6B, msn, Socs16D-RA, Pym, eIF3g1, alt, trc, mRpS16, CG14641, Diap2, Cndp2, Mical, mRpS21, step, SRPK, Clamp, Camta,
Nprl3, RpL5, pkaap, Sar1, Roc2, alpha-Cat, dbeta3GnT, CG12159-RA, Galphai, CG14795, Zfrp8-RA, l(3)05822, RpL23A, CtsL4, c11.1, cyr, Spf30, bbc-RB, AIMP1, Hmt4-20, Anp, e(y)3, TAF1C-like, nxf4, Abl,
chb, wuho, dmt, Spn-RA, CG11456, Meltrin, CG12863, egl, AnxB11, smo, drongo-RC, Ras64B, spirit, CalpA, Rnf11, RpS19a, crp, Tpst, Rrp42, PolQ, ksh, Atg5, Idh3b, CG12213-RB, ro,
CtsB, Pxt, Taf3, NFAT, CG8778, CG15717, Hmu-RA, CG4820, Prosbeta1, Dok, CG13806, nod, CG9674, Rcc1, CG34133, Zfrp8, CrebB, hts, CG13339, Sirt2, CG3847, Cdc27, Ifrd1, RpL15, Pp2A-29B,
Spt20, 3, ZnT49B, UQCR-Q, CG12213, E3, Dpm3, Bet3, eIF1, Drat, Kpc2, vas, SmD1, Nuak, MESK2, CG11870-RC, mad2, RpS4, gs, PlexB, CG32767, bip2-RA, stx, CCHa1-R, Top3beta,
Rubicon, imd, ScpX, RpS21, Dph4, CG15744-RA, Eph, Map205, Zdhhc8, eIF3b, Tsp42Ee, Pten, Fdx2, Ino80, aPKC, RpL8, kuk, CG40191-RB, trbd, CG2924, PMCA, rgr, P5cr-2, snRNP-U1-70K, Ank,
Rop, Srp54k, CG8839, ASPP, BORCS6, ari-1, CG32221, Try29F, CG13667, AMPdeam, PpV, Dis3-RA, CG12236, CG15120, CG2246, Usp2, ATPsynF, 4E-T, Spn55B, TfIIS, CG31381-RA, Hsp60A, Fancm, Lrrk, AlkB,
CIAPIN1, CG5674, alien, rux, Kat60, Hr96, CG14464, VhaPPA1-1, Tpr2, CG31998, CG6664, upSET, CG12974, NaCP60E, CG8281, CG17490, CG12065, CG17681-RA, Drp1, Elp1, CG33217, CG12567-RE, ast, tko, Gp150-RC,
Lac, squ, CG13560, mys, CG2059, Ing3, CG13484, MESR4, dmpd, CG14200, plexA-RB, Dab, CG3198, nrm, stl, Jra, Hacd2, CG12863-RA, CG9992, MCTS1, CG15012, LPCAT, Ant2, RpL35-RA, Arl4,
ND-AGGG, ND-20, TTLL5, PolI, CG31626-RB, Arf6, CG1998, bun, RpL7A, mor, SRPK-RA, CG14244, PDCD-5, Nf-YA, RpS28b, jar, Ufd1, RpL18A, Gtpx, tho2, Vha26, Pat1, Rpp20, Not3, SCaMC,
tun, Snx27, TBPH, Csk, Bre1, pths, Snx3, Pde11, pippin, RpL17, Atx2, Keap1, Dlc90F, Sema2a, eIF4A, Patronin, Not1, Myo10A, Nuf2, Top1, Rbp2-RB, Rtf1, CkIIalpha, BORCS5, SppL,
Rala, dup, CG12237, norpA, CG32955, Mdh1, SNF4Agamma, CheA56a, mbt, CG8249, Rtnl1, vtd, Ripalpha, Polr2F, rg, Pits, ced-6, Gp150, Polr2E, COX7AL2, CG5558, CG13087-RA, CG42340, CG42806-RB, RpS25,
tefu, RpL34b, Slip1, tsr, yrt, Hel89B, His4:CG31611, Arp3, prage, dgt3, CG31637, Hel25E, Vps11, RpS30, Gk1, Npc1a, Uba1, Socs36E, cno, sei, eas, CG13630, Nipped-A, CG3085, scramb1,
Utx, Cul1, Der-1, PhKgamma-RA, Evi5, Unc-76, Buffy, Grip91, drongo-RE, CG13531, CG15445, Vha16-1, CG33941, Mitofilin, MED19, hppy, CG32473-RA, vap, Vha100-2, anne, CycD, CG6685, mtSSB, CG8173, Anp32a,
klar, Agpat1, bdg, ave, ush, Lnk, CG7130, CG4049, Rexo5, csw, unc-119, Vrp1-RE, CaMKII, Mfe2, PAN2, Sxl, N, pim, PRL-1, smg, CG18766, SRPK-RC, CG10057, ppk29, cindr,
neur, lectin-22C, fal, raskol, l(3)80Fg, Lam, CG32767-RB, CG32638, CG5087, frtz, T48, CG17597, MED26, Cand1, CG5823, CG12991, pan, Zip102B, RpS7, Chd3, CG8176, Mbs-RA, Sos, CG17746, cg,
CG9171, mge, Sox102F, Paf-AHalpha, CG7546, SMC1, Diedel, CG40045-RA, crok, Rab35, Phf7, nsl1, TRAM, Srp14, CG40045, egg, PAN3, RpL14, Usp14, lace, Rad23, CG3909, Su(dx), Pfrx, mei-S332,
unc, CG33111, CG17689-RA, Mau2, mthl14, Tm1, yps

Transcription factor: CycG (Cyclin G)
